GO term: vasoconstriction of artery involved in baroreceptor response to lowering of systemic arterial blood pressure
Species: Rattus norvegicus
Database: Gene Ontology annotations
Description: A process that is triggered by vasomotor excitation and results in a decrease in the diameter of an artery during the baroreceptor response to decreased blood pressure.
Identifier: GO:0001987
Parent terms: is a vasoconstriction; part of baroreceptor response to decreased systemic arterial blood pressure
Aspect: biological process
Evidence codes: ISO sequence orthology

Genes annotated directly (1):
- Adra1b (adrenoceptor alpha 1B): acts upstream of or within, ISO
